abolished inositol phosphate phosphatase activity
Schizosaccharomyces pombe, PomBase single-locus phenotype annotations

A molecular function phenotype in which an inositol phosphate phosphatase activity is absent.

Identifier: FYPO:0005485
Synonyms: inositol phosphate phosphatase activity abolished
Parent terms: is a abolished catalytic activity; is a abnormal inositol phosphate phosphatase activity

Genes whose perturbation gives this phenotype (4):
- aps1 (diadenosine 5',5'''-p1,p6-hexaphosphate hydrolase Aps1): aps1-E89A,E93A (amino_acid_mutation, Overexpression, Enzyme assay data) PMID:38940614
- asp1 (inositol hexakisphosphate kinase/inositol pyrophosphate synthase): asp1-H397A (amino_acid_mutation, Not assayed or wild type, Enzyme assay data) PMID:25254656; asp1-H397A (amino_acid_mutation, Overexpression, Enzyme assay data) PMID:35536002; asp1-H807A (amino_acid_mutation, Not assayed or wild type, Enzyme assay data) PMID:26422458; 1 more
- css1 (inositol phosphosphingolipid phospholipase C Css1): css1-2 (amino_acid_mutation, Not assayed or wild type, microscopy) PMID:11514435
- siw14 (inositol pyrophosphatase Siw14): siw14-C189S (amino_acid_mutation, Overexpression, Enzyme assay data) PMID:37772819
